# SREBF1 (sterol regulatory element binding transcription factor 1)

Organism: Homo sapiens
Source: ChEA3 tissue library, innate immunity
Content: genes co-expressed with the factor in samples of this tissue

Co-expressed genes (300):
C8orf82, NELFB, TOR4A, EHBP1L1, KCTD17, GNB2, SLC66A2, GNAI2, TSC22D4, MYO1C, SPI1, RAB35, ESRRA, TMEM259, SNX8, LRFN4, IMPDH1, PITPNA, PHETA2, CORO1B, HPS6, HDAC10, KLF16, WBP2, EML3,
PLD2, DCAF15, DPP9, GMIP, KIAA2013, TLE5, ZNF710, RALY, PGAP6, ZNF787, TPRN, AP2A1, SIPA1, CTDNEP1, GNA15, MOGS, CORO7, FBXW5, PLIN3, NAGPA, MAP3K11, EFHD2, PGP, PFN1, SPR,
SNX33, PTGES2, ARRB2, SMARCD2, PPP1R12C, PWWP2B, TAF6L, CISH, GRINA, CTSZ, LMF2, MAN2B1, GAS2L1, RP11-2C24.9, C8orf58, RNPEPL1, BAX, ZBTB45, KDM8, CTDSP1, MVP, RELB, VPS37C, TMEM102, MMP25,
ADAM8, PCNX3, BTBD6, ADAMTSL4, CHFR, FZD2, ANAPC2, ARL8A, AP2M1, SCARF1, MAP3K6, IL4R, CSNK1G2, FMNL1, RFNG, PDE4A, FHOD1, KIF1C, NECAP2, VDR, SCAF1, CAMTA2, DBNDD2, WIPF1, PHRF1,
PPP1R18, TRAF7, SLC4A2, ADCK2, PHETA1, NIBAN2, ZNF768, CREBL2, PLCB3, GIPC1, CLCN7, SPINT2, FURIN, RASSF4, PITPNM1, TMEM129, CD81, FLII, SLC10A3, PPM1M, INF2, RAB1B, HSF1, SORBS3, AGPAT3,
CPTP, KIFC3, IL13RA1, VAC14, FBXL6, ABHD8, ALDH16A1, PI4K2A, SIRPA, TFE3, TMEM250, IKBKG, QSOX1, SLC12A9, ARHGDIA, IL17RC, TEDC1, SLC52A2, TMUB1, INO80B-WBP1, DUS1L, MED22, SUMO3, ZNF319, PIP4P1,
SLC8B1, ATOSB, CFL1, MAP7D1, CAPNS1, SSH3, ZBTB22, UNC13D, ENGASE, PIEZO1, GRIN3B, TMEM203, CMTM8, ARPC1B, RP11-805F19.4, CSF1R, ORAI1, NCKAP5L, FKBP8, TNFRSF1A, MAP1S, SH3BP1, PHF23, BCKDK, RAC1,
TNFRSF14, SLC43A2, MINK1, ZNF598, PNKD, CD151, PRSS36, UAP1L1, ARHGAP22, CTNS, RAB34, PTPA, STXBP2, SLC16A3, ZNF513, NR1H2, LGALS1, EMC10, TPRG1L, PNPLA6, NCOR2, KCNK13, PDXK, CENPB, CENPBD1P,
RAB32, FERMT3, PIGZ, AGAP3, NAA60, MBD3, HDAC11, PPP6R2, MIR1199, DNAJC5, TMEM150A, TSKS, TEPSIN, WDR81, SH2B1, EME2, DNM2, HOMEZ, SYMPK, GSN, IRF2BP1, SERTAD3, HPS1, UPF1, TRIM28,
TMEM273, ZBTB46, PPP1R35, TIGD5, OPLAH, INO80E, SDF4, ZNF707, FHIP2B, POLD1, C11orf68, ARPC4, APOBR, UBAC1, MIER2, CEBPB, PLXND1, ABHD16B, NACC1, TUBB6, NADSYN1, MVD, PIP5K1C, LEMD2, RNH1,
RING1, MGAT1, FAM89B, BRI3, URM1, GAS6, SHARPIN, CCNQ, ZBTB47, TRIP6, ARHGAP4, PPFIBP2, WAS, AP5Z1, CDC37, RELT, PNPLA2, CHPF2, TATDN2, ZNF865, ACTR1A, IKBKB, STK32C, TRAPPC14, TRAPPC12,
EMILIN2, CDIPT, DEF8, BAHD1, SLC39A13, LZTR1, MAPKAPK3, AP1B1, IRF5, RANBP3, APH1A, CTDP1, CARD9, PRKACA, RNPEP, B3GALT4, CNOT11, PLEKHM2, ST3GAL1, GGA1, MEPCE, ATP6V0E1, SNX11, TSPAN15, SLC39A1
